Organism: Gallus gallus
Source: Gene Ontology annotations
Aspect: molecular function
Evidence codes: IBA biological aspect of ancestor; IEA electronic annotation

Genes annotated directly (6):
- MAN2A1 (mannosidase alpha class 2A member 1): enables, IEA; IBA
- MAN2A2 (mannosidase alpha class 2A member 2): enables, IEA
- MAN2B2 (mannosidase alpha class 2B member 2): enables, IEA; IBA
- MAN2C1 (mannosidase alpha class 2C member 1): enables, IEA; IBA
- MANEA (mannosidase endo-alpha): enables, IBA; IEA
- MANEAL (mannosidase endo-alpha like): enables, IBA; IEA

Further genes annotated to more specific terms (7):
EDEM1 EDEM2 EDEM3 MAN1A1 MAN1A2 MAN1B1 MAN1C1

GO term: alpha-mannosidase activity
Catalysis of the hydrolysis of terminal, non-reducing alpha-D-mannose residues in alpha-D-mannosides.
Identifier: GO:0004559
Parent terms: is a mannosidase activity
Child terms with annotated genes: glycoprotein endo-alpha-1,2-mannosidase activity (1); mannan endo-1,6-alpha-mannosidase activity (1); mannosyl-oligosaccharide mannosidase activity (8)
